Organism: Homo sapiens
Source: Probes & Drugs

Targets (6):
- HDAC6 (histone deacetylase 6): biochemical pActivity 7.7
- HDAC11 (histone deacetylase 11): biochemical pActivity 4.6
- HDAC3 (histone deacetylase 3): biochemical pActivity 7.34
- HDAC8 (histone deacetylase 8): biochemical pActivity 6.45
- HDAC4 (histone deacetylase 4): biochemical pActivity 6.32
- HDAC1 (histone deacetylase 1): biochemical pActivity 7.6

Compound: BELINOSTAT
